Organism: Homo sapiens
Source: TFLink, small- and large-scale evidence

Targets (3):
AMN1, CCND1, MLH1

Transcription factor: BHLHE41 (basic helix-loop-helix family member e41)
